Organism: Homo sapiens
Source: ChEA3 tissue library, heart
Content: genes co-expressed with the factor in samples of this tissue

Co-expressed genes (300):
ASH1L, KIF1B, UBN2, RALGAPA2, TNRC6B, NCOA2, AFF1, BRD10, CEP350, AGO3, SSH2, RORA, MRTFB, HECTD1, GIGYF2, ZNF562, KIAA1217, SAR1B, USP25, TCEANC2, C8orf44, ZBTB25, SPG11, PHC3, GK5,
GHR, SYCP1, KMT2C, AKAP9, CXCR6, SPATA31G1, HDAC4, SATB1, ZNF507, LRRC57, C6orf163, DYRK1A, TMCC1, MFSD1P1, HOOK3, ABCA5, BICRAL, ZBTB16, ANKRD17, ZYG11B, TRMT10B, MYCBP2, GLIPR1L2, ECPAS, BDP1,
ZNF26, SMARCA2, LATS1, ZC3H12C, APC, AC073333.1, UBE4A, RASAL2, FGD4, MBD5, ZNF91, SLC60A2, NFIA, VPS13D, MPV17L, ATP8A1, HERC1, SENP7, NHLRC2, CPED1, MRPS17P1, SCAF8, ZNF619, REV3L, N4BP2L2,
LPP, SIDT1, USP8, EMSY, RBSN, MLANA, MDM4, CH17-472G23.4, ASXL2, KMT2E, CNOT4, TMEM213, PCM1, ZSCAN30, TCP11L2, AKAP11, VWA8, AHCTF1, PCBD2, RNF180, NPFFR1, TMEM212, KLRD1, CTD-2179L22.1, SYNE2,
SLC16A10, OR7D2, DDX3P1, RP11-169L17.3, RP11-536C10.3, KIF16B, ZNF546, ICA1L, PDE12, TSPYL6, MKLN1, NR3C2, KIR3DX1, HTN3, USP24, HIVEP2, ZNF585B, INO80D, ZBTB20, CDK5RAP2, PCNX1, PDE6A, ASB4, CTD-2540L5.9, KPNA4,
ZNF527, AL365202.1, MYO9A, UBR3, ZNF407, TMEM14EP, HIPK2, LNPEP, SFMBT1, TNRC6A, ZNF41, ZC3H11D, NR2C2, RANBP2, ARHGEF12, ZBTB44, APPL1, SMG1P3, ZNF445, AP005901.1, TMEM192, RP11-274B21.1, ARFGEF2, USP38, CLASP1,
KAT6B, RREB1, FNIP1, CEP112, DDX6, RLIMP1, UBAP1L, CLK4, PPP1R9A, HELB, ZZEF1, NOL9, STK3, AC007000.10, MTR, MTPAP, FCRL2, TFDP2, NCOA1, SAMD8, RBM28, GCFC2, C4BPB, YWHAQP5, CAMSAP2,
CYB5R5, KRIT1, ERC1, ZDHHC15, TUT4, CHD6, DPP8, BCL2, SLK, SOS2, SMG1, HIPK1, ZNF33A, RP5-1198O20.5, AL023806.1, CCDC122, OTULIN, GPR82, SPATA6L, SAG, BMPR2, TNRC6C, ATF7IP, PURA, PPP2R3A,
CDKL5, MAP3K2, MTO1, BCL2L14, VCPIP1, PDZD8, WDFY3, C3orf70, ERCC6L2, AL136097.1, USP13, BRAF, MYORG, ARFGEF1, CYP4F8, RP11-767N6.2, ASB3, GPALPP1, SNRPGP4, DICER1, LCLAT1, SFMBT2, RP11-213G2.3, KANSL1, SVIL,
MPDZ, PHKA1, SERBP1P6, RP11-44D5.1, CDKAL1, SLC52A1, BLTP1, SETBP1, CNKSR3, MSI2, INSR, GDAP2, SETD2, RUFY3, ZNF780B, DENND2C, UTRN, MTMR9, ATP1A4, RAB11FIP1P1, ZNF431, EXOC8, ZBED6, DMD, FOXJ3,
WNK1, ICE1, SETX, SPDYE16, CTCFL, NPIPB4, RALGAPA1, CIPC, SECISBP2L, HNRNPA1P54, CNOT6L, NF1, OTUD4, NKTR, STK33, RP11-5N19.3, RNF168, PDE4D, XIAP, SOS1, OPHN1, PPP5D1P, ICE2, CHD2, PSME4,
ITK, ATAD2B, ABCC9, CCDC30, CLN5, ZNF430, ZNF333, RP11-346I3.2, SOX6, ZNF426, ARMC8, GS1-115G20.2, ZNF726, UBR2, SHC4, FAM221A, EGF, HYKK, NCOR1, ZNF17, PTCD2, AC013474.4, LINC02898, AL049794.1, MLH3

Transcription factor: USF3 (upstream transcription factor family member 3)
